# MED14 (mediator complex subunit 14)

Organism: Homo sapiens
Source: RegNetwork

Targets (10):
ACTN2, UACA, AR, HNF4A, MED29, ACTN1, MED9, MED1, NR3C1, STAT2
